microRNA set: ZNF622
Species: Homo sapiens
Database: miEAA, miRTarBase mature

microRNAs (31):
- hsa-miR-15b-5p
- hsa-miR-1-3p
- hsa-miR-548aj-5p
- hsa-miR-15a-5p
- hsa-miR-4524b-5p
- hsa-miR-548ax
- hsa-miR-6895-3p
- hsa-miR-497-5p
- hsa-miR-548x-5p
- hsa-miR-424-5p
- hsa-miR-562
- hsa-miR-548g-5p
- hsa-miR-103a-3p
- hsa-miR-548ao-5p
- hsa-miR-5585-5p
- hsa-miR-548p
- hsa-miR-6888-3p
- hsa-miR-16-5p
- hsa-miR-6838-5p
- hsa-miR-202-5p
- hsa-miR-4524a-5p
- hsa-miR-589-3p
- hsa-miR-1182
- hsa-miR-3120-5p
- hsa-miR-195-5p
- hsa-miR-92a-3p
- hsa-miR-548f-5p
- hsa-miR-503-5p
- hsa-miR-6845-3p
- hsa-miR-646
- hsa-miR-545-3p
